Factor: EHMT2 (euchromatic histone lysine methyltransferase 2) (part 3 of 4)
Species: Homo sapiens
Database: GTRD 20.06
Method: at least one ChIP-seq meta-cluster of the factor in the promoter, -1000 to +100 bp from the transcription start site

Bound genes, continued:
TMEM255A LAMA3 SNHG11 OSBPL10-AS1 ZNF232 ALG3 ZNF75D CLDN12 SESN1 PDHX ENSG00000279781 CFAP61 UMAD1 EIF4EBP1 SAP30-DT GALNT1 TXNIP MYO15B ZNF319 SEPHS1 ZNF34 ZFYVE26 ENSG00000225741 TMEM230 ST3GAL5
SEMA6C ENSG00000271741 MOB3C GFM1 LOC100129947 POLG LRIG1 QTGAL TAF4 LOC124902923 ZNF91 RPP40 SEZ6L2 WASL-DT FADS2 RANBP3-DT KCNC4-DT SCARB1 PUS3 CLK3 MIR4272 SLC6A6 RFX3 ATXN2L GCC1
ARHGEF25 MMP17 ENSG00000250910 AHCTF1 XKR9 TNNT1 FOXA3 ATP7B AC018761.3 PIGM NME2 NRF1 AL360012.1 LOC101927845 PDCD10 FOXF1 RPS17 LIPT2 CIBAR1-DT EHD3 TPBGL PCMTD2 CRPPA-AS1 IFNA14 NCKAP1
OAS3 SEMA3A LCK FAM193A CYSRT1 BZW2 ELP5 SPATA1 AZI2 RAP2C ENSG00000249738 LINC02251 CFAP206 ANAPC11 NDUFS8 BBLN ENSG00000233868 E2F7 TMEM167B RAB11FIP2 PLCH2 FKBP8 MAP3K13 AC009403.2 TMEM62
LOC100652758 LINC01558 ENSG00000205361 KLF11 ENSG00000276302 ZBTB11 NKIRAS2 NLK UBE2B ENSG00000243583 ID4 ENSG00000253720 CDKN2D RAD50 HIVEP2 ENSG00000225521 CSNK1A1 SRBD1 AC114956.1 MT-TC AL732314.6 ENSG00000258325 LRP10 GBP1P1 ADHFE1
FHAD1-AS1 HMGCL TMEM179 ZC3H8 C2CD5 CASP2 PIF1 AC083900.1 SMTNL2 LOC124901405 TIMM50 ATP7A ENSG00000267148 SLC35B2 RPS3AP10 PIM2 ARHGAP18 EPHB3 MIR3912 PTCH1 FNTB ENSG00000264860 MAF OBI1-AS1 CCDC137
PLPP6 C12orf43 TMEM181 KATNAL2 ENSG00000229539 THAP3 ENSG00000255104 ENSG00000273345 STK38 TCHP NPM1P40 CCNB1IP1 DENND5B-AS1 IQGAP2 CCDC88A RRS1-DT ERLIN1 ZNF70 XPO1 SMIM12 KIAA0319L AC096736.2 AKAP10 ID1 TDRKH-AS1
ENSG00000224692 CIT SNORA13 AC005696.1 MACROD1 LOC101928053 MBTD1 BCDIN3D-AS1 HOXD1 ENSG00000236411 MRM2 ADAMTS17 PKD1P6 RARA ARMC7 LYSMD1 H3P36 AC010997.5 EARS2 ENSG00000279074 BCL11A ZBTB20 GIGYF2 ALS2 CIMIP2C
NUDT4 XNDC1N ACTA1 RUVBL1 ENSG00000214439 Z99289.3 AC233280.1 ENSG00000188280 DGKQ PPIL6 SLC39A6 ZMIZ1 GRIFIN TIMM22 PIWIL4 L3MBTL4 TMX2-CTNND1 SMAP2 ZNF213-AS1 ATP6V0A4 HLCS MADD ZNF385C AP4B1 BAIAP2-DT
SNAPC4 TCEAL4 ST7-OT4 ZNF271P LINC00393 ATG101 CCNG1 FLOT1 REXO2 AC087477.5 ZSCAN9 RBM4B ENSG00000263963 UBE2W ENSG00000259695 STXBP3 KCNC1 PLCD1 SLC22A16 HNF1A-AS1 PPP4R4 PYM1 CACUL1 YAE1-DT KHDRBS1
TNKS THAP6 ATF3 TBK1 TIMM17B UBE2I IFT70A WDHD1 TTYH1 ZNF529-AS1 JPH2 ZNF559-ZNF177 CDKN2B-AS1 PXK SAMD13 LTBP4 CNOT6L NENF HBS1L RTN3 TMEM41A BEND3 DDIT3 DKC1 ENSG00000004866
TNIK ALG10B MBNL3 OSBPL9 PSMD7-DT SON MIR218-1 ATP1B3 ENSG00000279591 GRIK4 RAB40C NDUFA2 ENSG00000200084 TTBK2 TERF2 THAP2 SBF2 ENSG00000273297 TRAM2-AS1 PDSS1 SLC35E2B RAB3D ENSG00000231188 ENSG00000229046 USP22
PRMT9 CENPW ENSG00000258748 FAM204A ZNF581 MRPS35 OTUB1 HS6ST3 PROKR1 NFATC3 SRFBP1 LINC02615 PGAM5 DEAF1 ENSG00000225046 SLC30A1 POMGNT2 ZYX NBPF25P MRPS18A ASS1 TXNDC5 SNORA14B PGBD5 PPP2R5A
TAF5 HSF2BP ENSG00000281741 EMX1 NOB1 C9orf163 XG LINC01797 CCNB2 CKLF PDE1B RPL7P10 AC022001.2 RUSC1 PDE5A CEP20 ENAH GTF2H2C ENSG00000276428 NDUFA13 AC137630.3 INPP5F SRRT CD58 RPS11
PACSIN3 TUBG2 SNRPE PDE7A RPL36AL LRRC7-AS1 MAN2B1 NFAT5 SP3 NUP85 LOC124904695 HCFC1R1 SNORD74B PDCL PDE4A MARK2P18 AL512604.3 KIAA0319 MAGI3 PPP3CB-AS1 PCBD2 EIF5 TMED5 AL031710.2 AL139384.2
GLOD5 SERPINB1 H2BC4 ENPP1 ENSG00000261147 NCOR1 RPS7 MANEAL CXADR RAB11B DAP-DT AL592494.2 FOLR1-AS1 PCTP KAT6B TARBP2 C19orf44 USP39 MIF4GD-DT ENSG00000275468 WEE2 ENSG00000249372 MIR1537 IGSF8 GABARAP
OXNAD1 LMO7-AS1 IPO7 SNHG33 AC008494.3 ENSG00000196295 ENSG00000272969 FHIT HP1BP3 ANAPC2 GPATCH1 LYRM4 SNX19 KCNC4 GFPT2 PLEKHA7 CPT1C PGBD2 HMBOX1 RPE ANKHD1-EIF4EBP3 NIPAL3 UBALD1 ENSG00000225122 HERC6
TRIM59 CLMB NSA2 MIA2-AS1 THEM4 DKK1 CEP131 TMX2 RIT1 UBE2E1 NDUFB7 RPRM INO80B-WBP1 SNRPD1 SLC46A1 ACTA2 PPP1R35 TMEM87A MT1F TNFSF9 XRN2 RPL21P111 RNU7-194P ENSG00000174495 TAGAP-AS1
CCDC194 TFAP2C USP20 ITGA11 DAAM1 SLC22A31 CENPH MITF ENSG00000276991 FAM21EP TRMU MAMSTR MINDY2-DT AGO3 AC009779.5 ASB1 KMT2E AKAP8L NFKBID AC117500.3 ANKIB1 MTX2 MRPL39 MIR23A AL590302.1
RPL15 AGAP3 ANXA6 ENSG00000254860 NUFIP2 CERS4 SNAPC3 KMT5B FSD1L WASHC2C ACOT13 ENSG00000265758 THAP12 FAM111B HLA-DQB1-AS1 CLVS2 CHL1-AS1 ZNF436 ABT1 FAAP20 MIR204 ENSG00000238287 AMMECR1 TBCCD1 TNFAIP3
YKT6 FGF1 FBLN7 GEMIN2 KIF2A ENSG00000224988 ENSG00000260209 NT5M ENSG00000267261 THTPA AP004609.3 SLC25A14 ENSG00000270252 RABL2A ZDHHC13 BCAR3 ZKSCAN2 AC018653.1 IMPACT AKAP13 UBE2Z ENSG00000225681 TAF1B DOK6 TMEM182
SEPTIN10 SIRT1 ARHGAP1 EIF5A SAE1 CMAHP WSB2 MCOLN3 NEU4 RNU1-5P ENSG00000280406 ATG16L2 HEYL SMARCD3 MIR6819 PRRC2C MYO1H ZNF512 ENSG00000275646 LOC124900430 SMG7-AS1 VTI1A MCM3 SMAD9 DDX6
ENSG00000250061 MCM3AP AC147067.1 ARV1 RNU6-853P KRABD2 AC013394.1 ZNF300P1 LINC02762 CDIPT DCAF8 ENSG00000228274 CCZ1P1 GORASP1 MTCH2 FOXN2 ACSL3 ENSG00000240429 MRPL12 DDX31 ZNF329 HUS1 HAP1 CCDC6 LINC03014
SAXO1 STK38L TM4SF1 SF3A1 ECE2 INTS6-AS1 GSTO1 ARPC3 CYP2R1 PPP6R3 MIR3074 GRIPAP1 KLF4 LOC100130612 PHPT1 LBR GLOD4 EPM2A-DT ZNF250 P3H2 RBM14-RBM4 ZNF507 GFI1B SAYSD1 FGF13
GALK2 AC133106.1 NPL C16orf95-DT MOSPD3 CTSK AC074032.1 FCF1 ENSG00000261702 PCOLCE2 LIFR PDLIM5 ADH1B ING4 CCDC83 PCNX1 MTIF2 DNAJA2 AL590714.1 KCTD5 FGD3 ERN1 MIR375 ENSG00000231808 GNAI1
CLINT1 C10orf143 TPI1P2 LOC101926964 RER1 ENSG00000271857 MIR4637 ARAP2 AC093503.1 MED14 SYNDIG1 CCDC9 ZBTB8B GNB1L ADAMTS6 DYNC1LI2-DT RNA5SP21 RNF213 PTBP2 AC110792.2 LIN7C C2CD2 ENSG00000206120 ARHGAP42 SCYL1
TMC6 AC026191.1 ENSG00000261002 ENSG00000231933 ENSG00000272980 ITGAE CASKIN2 BRMS1L PPEF1 NSMCE4A LGR4-AS1 VPS37D ENSG00000280096 AP001160.2 RIIAD1 VRK3 HS3ST1 SSR4 ENSG00000275945 IQCH-AS1 RNF121 ENSG00000261067 MAP3K20-AS1 AC011333.1 NCALD
SEPTIN7P13 TXNDC16 C1orf216 SPTY2D1 STAG3L5P ENSG00000223745 MFGE8 SYMPK RSPRY1 CATSPER2P1 TMEM237 CYFIP1 COX17 ENSG00000234388 ENSG00000268163 ZNF646 ENSG00000224066 C2CD3 LINC02017 NDFIP2 ENSG00000237854 THUMPD3-AS1 LINC02042 CRYAB AHDC1
EVA1C ANAPC5 AP1AR RAC3 LINC01162 BEX1 EFCAB6 KYAT1 ZNF695 FKBP10 ENSG00000158747 ENSG00000259053 ENSG00000228144 ENSG00000267191 RNU1-36P RNF166 AC015967.1 ARHGAP21 AANAT PGM2 PSMG1 HOXD8 CCDC12 PRKAR1A ENSG00000255666
LOC105369167 LOC100287148 KLHDC9 CARS2 LOC105376060 YIPF3 PRH1 UIMC1 INVS HSP90AA1 IVD TEX2 KANTR MT-CO2 PRKN SNX30-DT MSMO1 RPL6 SARS1 NRG1 DYNLT2B ENSG00000283233 ENSG00000231840 CAPRIN1 TMC7
LOC105372738 ZC3HC1 EPHA2 AC079834.2 KIF20A NCBP2AS2 ENSG00000228065 CNTLN SCRIB ENSG00000216813 NR4A1 INTS12 HMGB3 AC009087.1 AC009262.1 ENSG00000278480 ZNF730 CTNS FITM1 NMT2 TMEM131L LCORL AL121761.1 MALSU1 C1orf87
AC002456.1 CNPY1 NUDT16 ILRUN-AS1 RPS12P7 RNF103-CHMP3 PNISR ENSG00000264920 CHMP4A GTF3C3 POU6F1 SPICP4 ENSG00000281248 FZD4-DT DUSP4 INPP4B ZHX1 AL353708.3 ZC2HC1A MRPL37 FUT4 MRPS7 FKBP4 POU4F3 LINC01788
AC006159.1 ENSG00000282993 LINC01547 MARCHF10 ELMOD2 NPAS1 TRUB1 ABHD14A-ACY1 RPL36AP11 SNHG20 UBAP2L UAP1L1 ABHD10 CFAP99 POFUT3 ZNF473 SNAP47 SP4 ITK AC034102.3 ZNF333 ISLR2 AL021878.2 CPSF3 ATIC
LARS2 SDE2 ENSG00000259867 NPPB FAAP100 ANTKMT ENSG00000236857 KDSR ATG10 JARID2 DDX19A-DT TRIM16 LOC105378209 SNHG1 PMPCA C8G KDM7A SHISA8 EVA1A INO80 ADIPOR2 ZC3H4 CHD5 ENSG00000215177 NOCT
RPL13 ZFR2 AL136309.4 TTYH3 ENSG00000237398 OLFML3 VMP1 BRCA2 ZNF697 FOS MTCO2P20 AL020997.2 PARK7 CCDC144A LPAR1 LPCAT4 AC003991.1 ENSG00000172014 TUBE1 RNA5SP511 EHMT2 TAF6L TIGD7 ENSG00000281311 METTL26
RAB21 SLC16A5 NDUFC2 ENSG00000271278 NDUFAB1 TRIM32 ENSG00000250264 MYDGF PALM2AKAP2 PUSL1 HARS1 RWDD3 DCPH1 GTF2A2 TRDN-AS1 SEPHS1P6 PRPF6 SPIN2B COA5 ZBTB37 NDC1 EEF2K PKNOX2-DT NUP58 ALG11
SBDS SLITRK1 MAN1B1-DT AC010271.2 ENSG00000234767 MORC2 PSMD6 MED13 LINC00620 ENSG00000274167 AOC1 MAML3 HCG9 CAPN2 PLK4 ENSG00000280893 NENFP3 CHRNA4 AC008608.2 SASH1 YEATS2 ENSG00000247324 IDS TBL3 ELF2
TFCP2 ENSG00000196096 KSR1 SLC25A48 RRN3P1 DNPEP-AS1 NOLC1 LINC02240 ENSG00000254271 AGL LOC100128093 BMPR1B ANP32B DGUOK MGAM HMGN4 SUSD4 CDK19 NOSIP DCLRE1C RECQL5 FLRT3 IQCF4P ZSCAN2 ENSG00000231991
MTCO1P20 EGLN3 PSMD2 HMGN2 PROSER1 SLC9A7 HPCAL4 HMGB2 ENSG00000276784 CORO1A NEPRO-AS1 ZNF669 CFAP410 AASDH MIR762HG MRPL20 NCOR2 ENSG00000269388 SGSM3 ENSG00000254583 RBBP9 MTHFD2L UCN RHCE AC008738.1
AMACR BCL9 CACNA2D2 PRKACB TM9SF3 ENSG00000236269 ENSG00000275307 ABCA3 KBTBD11-OT1 HLTF UBASH3B ARVCF TNRC6C BASP1-AS1 CMC2 MED23 MXD1 TRIM27 RANGRF IST1 LHX8 AL136301.1 LINC02028 ACOD1 ENSG00000233877
TMEM132B ENSG00000279423 MREG TUBGCP5 PRKAR1B-AS2 SLC35F1 MT-TW LYPD1 XXYLT1 INIP LINC01553 LACTB2-AS1 EIF3E GLB1L2 NKX2-5 TLN2 ARF3 CSTB CDON MYL12B LINC02932 LINC02831 F13B ENSG00000279363 XTBD1
MRPS23 YIPF5 MIR606 RPS3A ZNF595 SPRY3 MIR7-3HG GAPDH LOC124904048 COQ7 DENND2D ATP6V1A NOS2P4 ENSG00000272752 MIR3659HG ENSG00000255513 GDF5 DDHD1 AL606970.1 GCLM ENSG00000278868 CPSF1 MST1L XYLT2 ADIPOR1
ZNF2 ATP6V0E2-AS1 NMRAL2P RAPGEF5 RNU6-743P ST18 ZNF446 NOP35P1 ENSG00000181135 MIR4773-2 PSMD4 ISG15 MT-CYB MIR4521 BRSK2 TPRKB TSNAX-DT ZNF551 RBBP5 IQSEC1 LTBP1 ENSG00000227543 METTL2A NSFL1C SATB2
TDP1 AL033379.1 TRNAU1AP RNF216 MFSD11 ZBTB38 CYP39A1 ZZZ3 MTOR SUCLG2 ZNF582 ENSG00000250448 ARMH3 DDX55 XYLB SLF2 AK1 ENSG00000204709 PTPN21 MCPH1 CABP1 ODR4 ITGA5 AL450992.1 SLC6A5
LEPROT ATXN7L2 ENSG00000272741 UPP1 FJX1 CCT3 CMTM8 LOC105372480 FBXO22 IL6ST NDUFA6 METTL17 EIF4ENIF1 SH2B1 TEX48 ENSG00000271991 HTR1A SLC66A1 ENSG00000272853 COX15 CCDC62 RAB6A ATP6V0D1 PDE1A ABCB1
PRELID3BP5 RN7SKP181 SLC9A8 LCE3E KCNAB1 ENSG00000228293 DDX59-AS1 AP000347.2 IGLV8-61 AL031118.1 ZNF582-DT NEIL2 SWI5 FKRP IKBKG TTLL4 AGMO TSSK6 GRPEL2 SFSWAP TEN1 RUVBL2 TMEM198B EDRF1 CYCS
RCN1 GPR161 SIDT1 DCBLD1 YRDC CYB561D2 DSEL-AS1 ZMAT3 PIWIL2 EXD3 SUN2 FAM120B ZBTB32 IGFN1 ABHD2 OIP5 ZSWIM3 ATP5PB ARMC10 BCAP29 NASP ENSG00000256073 UMPS CCNG1P1 COPS4
ENSG00000224467 CCDC15 AGBL5 PCSK6-AS1 C10orf88B PRDM11 SYCP1 VPS52 DYNLL2 TFEB LRRFIP1 GSE1 GPBP1L1 TDRP XRCC3 WDR77 CA11 MIR6068 SCOC TAF12 PTPMT1 AL359232.1 PCGF5 ENSG00000219491 RPL13P
CAPN5 AC144831.1 PRPF39 PBX4 FBXL18 CIAO1 ATP5MC2 PALM2 HDAC7 PHB1 NBDY IFT172 KRIT1 ULBP1 ENSG00000246250 CHD2 MT-TE HSD11B1 ENSG00000253618 SRA1 EZH2 PEX1 ENSG00000236818 SMIM26 RPL36P8
GET4 ELOB TFG GSN ENSG00000254274 STX6 LHFPL6 DENND4C POLR3B CENPU AC092117.1 LOC100507053 STK31 AL157400.3 DTWD2 HMOX1 NSUN6 DUSP8 ENSG00000258658 ENSG00000272888 SNORD54 RAG1 RNA5SP506 GTSF1 HHIP-AS1
MDM2 SUGT1P4-STRA6LP-CCDC180 DDX25 AC092720.1 SPRR3 LINC01397 STAM-DT KATNIP PCNX3 GOLGA7B UCP2 ADAM10 ENSG00000280440 ENSG00000235189 ARHGEF18 MEST ZNF785 INTS2 PLEKHH1 SEC23B IFNAR2 SNHG10 PLEKHA2 LBH LOX
RCE1 SYNJ2 GLG1 HRAT17 DBNL PRPF31 STX18-AS1 HSP90B1 AC106028.2 METTL25B SLK ADCK1 TMEM191A IQSEC3P3 HNRNPKP4 ST3GAL6 SYTL2 SAP30L-AS1 FTH1 TAF1A HNRNPL DHRS1 MRPS17 RUSF1-DT ENSG00000256708
MVK LRPPRC CASP8 MYO18B PTDSS2 TRIM69 KAT5 UBR5 DLC1 DTNA FAM229B MTREX KLF10 DPY19L3-DT NSD2 TPD52 RAB5A BCO2 EVI5L ENSG00000238231 SPR MAPK11 CHMP1A CA2 CLUH
CRNKL1 WNT10A LINC01641 RFXANK CLCN6 FIGN MXD4 STRADA ISG20 TPGS1 CEP350 GRN NPHP3-ACAD11 SRR LINC03100 CAMK2N1 RNFT1 ENSG00000225650 TAF9 ACAT2 AC114730.1 FKBP15 TAF2 RNA5SP397 ZNF566
FRAS1 PDK2 FLJ30679 PIGL LOC101929609 BSX AAAS B3GALNT1 ENSG00000243295 ERO1B PHKA2 ENSG00000260806 CFAP91 PLBD2 ACVRL1 SNRNP48 RPL36 EFHD1 PDCD2 ENSG00000279753 PLP1 DDX10 SMLR1 PABPC1 FAM151B
AC008764.6 LINC01874 MAPK6-DT TESK2 CDC50A ENSG00000228118 ATF7-NPFF WDR73 FAM86C1P EXOC3 BACC1 COX10 SETDB1 AL033528.2 SEPTIN2 ENSG00000279743 ARHGAP4 KIF5C ENSG00000279513 MLXIP ENSG00000145391 HYI ABCA11P RNU6-1177P CHURC1-FNTB
ABHD16A TCEAL5 KRT8P43 ZBTB12 EIF3F ISY1 RNU4-67P ACE AC011450.1 EBLN1 PXMP4 ANKRD12 PHF6 AC100835.1 DARS1 EFHB SH3PXD2A-AS1 ENSG00000259685 SWSAP1 GRID2 LIMS1 DCTN5 BDP1 NRG2 ILF2
CHRD RNF19A IQGAP1 PLA2G4A HS2ST1 CARD8 ENSG00000279372 LINC00471 PSMC1 LOC101927708 GNAO1 RANBP6 FANCI ENSG00000280285 LOC105373223 NAA60 GINS1 GTSE1-DT INPP1 TRIM35 LINC01124 EIF5B ENSG00000279658 SLC39A11 CCNC
TAF7 RNU4-10P STPG4 ALG10 ALDOA HYCC2 MALT1 NGEF RNVU1-19 GTF2A1 HPF1 ENSG00000246596 AHCYL1 KDM5C MSH6 RXRG SLC2A8 KMT2B RPA1 HM13 RBM26 ABHD6 CCT6P1 BCL6 PQBP1
AURKB PEX16 RAD52 FOXO3B LRRC40 ENSG00000267280 CDK5RAP3 TOPBP1 UBE2QL1 TMEM33 LSM4 MON1B SYP STX5-DT ITGB1 ARPC2 WDR91 ATP2A1 TBC1D2 RAD9A TMEM126B PTPRD PYCR1 TASOR2 GGCTP1
SENP7 ERC2 ATP5ME CCDC14 ZNF891 PDXDC2P-NPIPB14P TNRC6A LUZP1 RNA5SP218 SLC25A36 TPGS2 TCAM1P LINC01152 COQ10A AL080276.2 KCTD21 LRRC51 ENSG00000279901 NUP37 LINC02997 PER3 KAZN GRIP1 MIR659 LNPK
WIPF1 AL139142.1 TUBAP4 KCNJ1 SLC71A3P ENSG00000262651 HOXC10 ITFG2 ALG13 P2RX4 VPS13B OGDHL STX3 ENSG00000201395 ENSG00000273472 SDK1 PRAME-AS TBX15 VIM-AS1 MPDU1 MRPS6 KANSL3 AC069185.1 PALLD CYC1
ENSG00000240875 RNU6-26P RPS6P17 CKLF-CMTM1 UTP18 CTH AC097634.2 MATCAP2 MPV17L2 RUNX2 UBAC2-AS1 ZNF703 ENSG00000234624 PARL CMTR1 TRAK1 ARID1A DIAPH1-AS1 TMEM87B ENSG00000234636 LCN8 BBOF1 ENSG00000249776 POLM RNF213-AS1
NXF3 CLN5 NFKB2 ENSG00000245958 RTTN ARID1B E2F3 GAPVD1 SNF8 KCTD3 RBIS CITED1 B4GALT1-AS1 MIR1258 AP002812.2 LOC105376944 PSMC2 PIKFYVE MIPOL1 CLN6 ANKRD20A18P TXNDC9 AKAP1-DT UBE2L6 MDH1
CCDC92B RNU2-71P RPL5 PRKAR2B MGAT2 SLAMF8 STRIP1 ATP6V1H NT5DC2 DCAF7 IMMT LOC124903770 ENSG00000264538 PPP1R26-AS1 PPIAP91 TRAPPC3 SS18 MND1 TUBGCP6 NPM1 SNPH AL807752.2 KDM6A ENSG00000246982 RPL37
ENSG00000228015 AC004839.2 RUFY3 DGKZ TSPAN33 LGR6 COL6A1 PELP1 TAB2 MATN1-AS1 ENSG00000249028 NT5DC1 NUB1 CCDC25 ENSG00000186448 ENSG00000174840 LRRFIP2P1 ARMCX4 AL732292.2 INO80B GSK3B-DT ENSG00000225808 MIR924 C1QTNF6 CRYZ
AC025031.4 BRAT1 PAAF1 EEIG2 PSMD12 ETFA ENSG00000264174 PI4KA TMEM9B ARL2BP HOXC9 ZNF331 KCNJ13 ABHD18 HPS3 GOLGA5 GINM1 C17orf100 AC004908.2 WDFY3-AS2 SANBR ENSG00000236307 SRSF2 PSMD5 RHEB
ATXN7 AC120498.9 NT5DC3 SPPL2A RASGRP2 RPSAP31 NR2F6 GABPB1 SETD4 LINC00682 SLC35A3 SPOCK2 PRDM12 ALCAM MIR3621 PDCD2L BRD8 CRLF1 MIR578 ENSG00000189372 SCAPER STARD13 LDHB FBXO38 IFRD2
ZNF519 ENSG00000186047 ZNF746 PSD PLEKHG3 SUV39H2 PIH1D2 LMX1B-DT STAT3 ENSG00000232756 LINC00616 TOB1-AS1 ZNF79 DCAF11 CELF6 IRS2 ATF6-DT PCYOX1 CT62 PHACTR1 ENSG00000232098 CDC16 WNT10B MED26 CHRAC1
PDE6D RAD18 CATSPERT ARK2N ENSG00000235656 TSKU-AS1 HNRNPR AL359711.2 RPP38 CDADC1 LOC102723896 MT-TQ SLC67A1 ROM1 ZNF691 SLC18B1 HOXB9 C11orf98 VAC14 NELL2 CUTALP ENSG00000197182 ENSG00000230647 SMAD1 FAM227A
CCDC198 SYPL2 STAT6 AURKA PSMA1 CNBD2 LINC00667 SDHAF4 CU104787.1 ARID3A TRIM36 GSPT2 TXN2 ENSG00000236476 TPCN1 ENSG00000276680 FEN1 SCAI TAF8 AIG1 ABHD13 RNU6-809P MCCC1 FNBP4 HEMGN
RETNLB USP54 PRODHLP PDE4B C1orf167 SRRM2 LINC00485 SLC26A2 GDI2 GLI4 CSMD2 AL033504.1 CFAP44 SAMD3 RNF123 SMDT1 IMMP1L SLC4A7 VIM ZW10 CTAGE11P PSAT1 DIABLO AP2M1 ENSG00000283635
ENSG00000226419 DPP9 CYB5R1 AC006017.1 MIR378D2HG TAF5L C1RL-AS1 H3C9P BLOC1S2 GSX1 ENSG00000271040 RHEX UBAP1 ENSG00000220739 RNU6-8 VPS13C NUDC EEF1A1P23 TMEM168 LOC124902076 MPHOSPH10 RPN2 CCDC106 ZNF652-AS1 DUT-AS1
TRIM24 OCEL1 ENSG00000215067 NAA40 ENSG00000260572 ELF1 AL139412.1 ABCG2 BOLA3-DT LMBR1 THBS4-AS1 BTBD7P2 ENSG00000261431 COL25A1 SEPTIN11 SIX2 LINC01431 AKTIP TIAM1-AS1 TMTC2 SMNDC1 GPAT4 UBE3A AL359878.1 ENSG00000171570
MNS1 NOL9 EME2 CHGB ERAP1 RTKN ENSG00000272662 MKNK2 CAAP1 PPFIA1 SLC35A2 DLD ZNF671 LINC01619 MYORG TRAPPC6B LINC02914 BTF3 TENT4B LINC01549 CHKB GTF2IP4 ENSG00000272172 SFPQ CPNE4
GFPT1 INSIG1-DT RN7SL446P LOC124904039 RN7SL782P GLCE PLEC PFKFB3 SYAP1 FAM220A MYO5C CITED2 RPL35 LMAN1 SKP1 ENSG00000283321 CGGBP1 EPS8L1 GET1 SBF2-AS1 GHRHR ENSG00000165121 ACTR1B ATAD3B ZBTB24
RAP2C-AS1 STT3A-AS1 PECR RBM28 ENSG00000250622 ABL1 MZT1 GOT1 GTF2H4 AP001619.1 AL135905.1 OTUD6B-AS1 ENSG00000280305 CCZ1B LINC01140 APPL2 NUP54 PLD6 IDE GGACT EDC3 LRAT AK9 BARHL1 ZCCHC4
AC025437.4 AC007493.2 KDM8 FAM135B SZRD1 ARFGAP1 USP49 TWSG1-DT AC019254.2 ZFP37 COX7C PPP1R16A AC108134.2 MIR1224 NSUN4 ESYT2 PDP1 RNVU1-4 TIPARP POLI RAB3IL1 SCG3 TMEM161B-DT TTBK1 RNVU1-27
FOXJ3 RANBP3 MON2 PLEKHG1 SAMD8 ENSG00000267699 POLR2I MYO9B ZWILCH ENSG00000255121 AC016822.1 ENSG00000279749 TNIP3 THBS4 MCM9 AC068205.2 YIF1A GLUL LINC00602 DENND6A LRRC20 MIR5087 NF1 SPC24 PWWP2B
HDLBP C9orf78 KANSL1 MTMR9 POGK PIK3C3 Z83818.2 ENSG00000226825 AC074044.1 SLC7A8 RASSF8-AS1 PALS1 GDF11 LRCH4 PABIR1 GPS2 OGT RBM14 ERCC6L2-AS1 PPT1 CPQ PYCR2 TRAPPC14 LDLRAD3 ZNF687-AS1
SLC7A6OS PAK1 CHCT1 PDS5B ST3GAL2 KDM3A MRPL58 TMEM38A PRUNE1 RAB1A ENSG00000234564 MAD1L1 NOTUM ABCA6 ENSG00000260778 FCGRT NAXD ANKRD36B BTRC ITGB3BP SH3YL1 RNU6-536P GOLPH3 KCNC2 ENSG00000230530
DIPK2A ENSG00000280560 AL513211.1 RAD21 CES3 AL353771.1 TNFSF10 UNC80 ENSG00000280607 CPVL-AS2 ZNF281 CCDC186 PDE3A STK4-DT ENSG00000235159 ZFR RALA SLC35A5 COA7 GXYLT1 TNRC6B RLIM FRMD6 FNDC3A DDX5
INO80E SPANXB1 NIN VAV3 KCNK13 ZNF606 AC133550.3 TOR1A TMED4 ZNF527 CDYL2 GTPBP8 RNA5SP109 UTP15 ENSG00000233639 ZFYVE1 TAFA1 ENSG00000283563 DNAAF4-CCPG1 ENSG00000256557 UBTD1 XPOTP1 AKR1B1 KIF15 EEF1AKMT2
ARMC8 ENSG00000242759 ZFPM2 MAX SNRNP27 MAP4K4 AC084346.1 GSPT1 PPP1R13L DMTF1-AS1 GRK3 RNU1-63P DPY19L3 ANKRD17 HES1 PRAMEF31P SNX12 PGD POLR3D ALDH1A1 UGP2 BAG4 ENSG00000233211 SNORD5 LRP4-AS1
DAB2IP MAP3K1 HEXIM2 FAM120AOS YWHAH TNNI2 NFE2L2 CLEC16A GNB2 RAPGEF6 FAM168A SP2 SLC12A4 GPHN SMUG1 ENSG00000273596 NHSL3 ABITRAM SIX3 ABCF3 MTMR14 LCE4A RHOG RDUR ARID2
USP32 AL592295.4 TRAPPC1 ENSG00000227540 AC130343.2 AMBRA1 LRRC52 ENSG00000230021 CLN8 AL590787.1 ATG16L1 AC002368.1 TOMM20 FOSL1 ADO TMCO1 ENSG00000235910 RPP38-DT TRMO USP8 SNU13 STARD7 PIP4K2C ENSG00000279809 EIF2AK4
FNBP1 THADA ZNF564 ENSG00000119812 ENSG00000260729 MAST3 ENSG00000237154 VIT DAXX ENSG00000272523 MIR3153 MYSM1 NIPSNAP1 ENSG00000264845 AC025262.1 LENG8-AS1 MYBL1 HCG20 CTU1 CSRNP3 PRMT1 ATAD5 TGFBR3 ECD FCRLA
NKTR SPOP PDIK1L AC073508.3 UBQLN4 ENSG00000236200 RAB30 C1orf159 AL353708.1 ENSG00000272081 HADHA AKAP9 CDRT8 PPP2R3C CBX5 RN7SKP253 PAX9 ADSS2 AL049597.2 DST MTFR1 PFDN4 ENSG00000226853 TTC17 ENSG00000258704
EIF2A ENSG00000231584 CCDC74B RPUSD3 ANKRD39 ENSG00000275772 ENSG00000235790 IFT54 ARHGAP22 DRG1 LOC100420879 GRM8 MAP2K3 WDR31 OTULINL WASHC4 ENSG00000253603 DNMT3A DNAJC13 RNU7-73P LINC00189 NBEAL2 COPS3 DPAGT1 FXR1
CIAO2B AK5 SYT7 NDST3 ODAM MIR607 ENSG00000267740 VPS16 NDUFV2-AS1 AC091917.2 PMEPA1 CTSD LTAP1 MIR212 MSS51 FCHO2 CELF1 RNA5SP207 RPS23 SETD5 BDNF-AS LMBRD1 THAP9-AS1 LCP2 LINC03143
BORCS8 FBXO48 CNGA1 DLX2-DT OPRM1 ENSG00000272410 EIF4E3 CLEC1A ERC1 SLC4A11 HSBP1 RRP1B TBC1D9 KEAP1 UHMK1 ENSG00000264300 CFAP210 ENSG00000226386 MMADHC FLYWCH1 VAV2 RABGGTA SLC27A1 JMJD8 RHOBTB3
LOC101927993 ENSG00000231328 CNOT10 LINC01090 MAPT-IT1 ICE2 CIC TRIM44 GGA2 ENSG00000231988 SLC38A12 MRPL28 ANKS3 ROCK1 RN7SL162P MIR4512 UBAC2 POFUT2 CACNA1D RN7SL181P MIR4519 MIR4482 LINC02272 SEMA3C U2SURP
DHRS13 KLHL42 NEK2-DT ENSG00000262950 OTUD7A RAD51D FTH1P29 NAGPA EXOSC6 ENSG00000260000 STK32A MYL6B-AS1 MT-TD LOC124900275 TTC39C-AS1 ENSG00000205534 MFSD2A F13A1 NSD1 ENSG00000224082 DPP7 EXOC1 RICTOR AL390243.1 TEX264
TECPR2 FMNL3 SPECC1L SH3GL1 DLST CABYR H2AX BRF1 XPO6 LOC105372705 DCP1A ENSG00000248121 YIPF1 CENPX LRRC10B ENSG00000278013 CCDC3 TK2 ENSG00000245281 EXOSC3 MBNL1 DOCK7 POLD2 ENSG00000279491 CFAP43
MYBL2 NUDCD1 IL5 ZNF800 CPAP ENSG00000198948 NPHP4 MIR759 AL137856.1 ZFP36L2 KMT5A EFCAB13 LPCAT3 MATR3 TMEM222 AL138895.1 CEP112 CHUK SLITRK3 SLC25A22 NOXO1 ACTG1P25 DAZAP1 STMP1 ENSG00000226801
LOC105371430 ELAC2 RRP7BP SRSF1 PIGO PCSK5 RAP1B ADRM1 WDR81 PPP2R5E PRR7 POLL HAS2-AS1 TRAPPC13P1 EVL CTDP1-DT CIITA ATG3 PCDH9 MAP1LC3B COX11 SLC38A9 RNU6-1094P DVL1 CIRBP
IRF7 YIPF6 AL392046.1 ADCK5 ANKRD37 PRELID2 NOP16 AC112220.2 TRIM37 TRIR SF3B2 ARFGEF1 SUGT1P4-STRA6LP GPALPP1 ENSG00000186301 RAB18 IKZF1 TMPPE CD6 VIPAS39 ENSG00000262099 CIAPIN1 LOC124902439 ENSG00000255507 LINC01133
ETHE1 AL512598.1 DTD2 ENO1-AS1 AGPAT5 KIAA1614 CZIB ZBED4 LOC646548 RNU12 SHPRH MT-ND4 SPMIP4 ERCC4 GARIN5A HNRNPU ENTREP3 CWC25 MRPL17 FABP5P3 MDGA2 ENSG00000230958 PYGO2 MCPH1-DT AL031665.2
IFITM3 RPP30 DENND3 IGLVIV-53 MRFAP1 BLTP1 MYO5A CIP2A NKAIN3 BET1L FOXD3-AS1 TTC28 ENSG00000225673 LRP2BP LZIC STK40 GLB1 LINC02846 SERPINH1 MPZL1 ENSG00000258186 MAGOHB GRM3 TENM2 ZNF189
AL109945.1 LRP3 IPPK DNAJB2 AC133552.5 SCRT1 DGKG DUTP4 ADAMTS9 VPS9D1-AS1 EIF4G2 RN7SKP56 SLC25A10 CCNB1 NDUFC1 LINC00870 SUGT1P3 TSC22D2 ENSG00000231095 ENSG00000268364 GPR88 NEMP2-DT SNORD59A MIR9-1HG CCDC134
SLU7 DUSP18 EBNA1BP2 SCAF4 BBS7 HSP90AB1 GIPC2 SEMA4B TIGD1 ENSG00000261029 KCNG3 DLX4 AC064807.3 KITLG SFXN3 PTPN1 FBL EBF4 EAPP ZBTB1 ENSG00000279551 SDHAF1 DYSF NDUFA10 ENSG00000124593
SF3B6 ZBTB7B LINC01526 RNF220 ENSG00000266969 GULP1 RAB6B ENSG00000243664 USP10 COPS5 ABHD17B ANKRD28 CLVS1 AL691432.2 CDKN1A ZC3H3 ENSG00000258790 PLXNB2 FABP3 AGK PAXIP1-DT RPL30 ENSG00000246263 HTATIP2 RAB2A
ZNF25-DT LINC01564 ENSG00000213228 PEAK3 KGD4 RN7SKP144 ENSG00000225579 CDC42EP3 ENSG00000266950 SEC61A1 AC091271.1 MAP3K11 VRK2 MARCHF5 AFF1 PLEKHM3 ENSG00000256826 FAM76A SOX18 KIDINS220 MRPL15 USP2-AS1 PDLIM1P4 MRPL57 AC098850.2
C19orf81 SCN9A SLC7A7 PLA2G15 CCDC180 SLC35B1 BTBD19 AARSD1 SMO FOXP1 CHKA SRSF2P1 ZNF623 LOC101929408 MCC GEMIN5 XIAP POC1B-GALNT4 SDAD1P1 RIOK3 ENSG00000274381 SSR3 POLE ENSG00000120341 ZDHHC8
MIR3663 PGBD4 CDC73 LINC02901 ERCC6L NPHP3-AS1 NADK YEATS4 SMCR8 SDF2 DHCR7 NKAIN1 CLNS1A RIMKLA BCKDK MIR128-2 ENSG00000254929 COL4A5 IGSF11-AS1 CLSTN2 SYT6 FEM1C AL359752.1 GNG12-AS1 TRAPPC5
SNAPC5P1 LNCATV RPL23AP22 ARTN SNAP23 SRRM5 SHISAL2B LRRD1 ENSG00000271190 ENSG00000258924 CCDC40 AUH RN7SL371P RGS17 ADPRS NT5C3A RNU6-755P YAP1-DT RXYLT1 INTS6L-AS1 CLDN4 TLCD5 FAM227B SMIM30 MACF1
AC005288.1 DBR1 ENSG00000241535 ZNF195 NXF1 RERE LOC100421910 ENSG00000251279 POLR1B RSBN1 ZNF160 AL627171.1 SEPTIN9-DT ENSG00000198106 BRMS1 ATP6V1D PCDH8 LINC02093 ERI2 MIR221 RNU4-15P TPMT HCFC2 PUS1 FHAD1
ITPR1 CD37 SEC13 PPRC1 SOCS7 GTPBP3 AC018730.1 NRBP2 BICC1 ATP8A2 ENSG00000237757 DYNLT3 OTX1 LYSMD2 ASCC3 ZNF283 IPO9-AS1 STK3 EXO1 COX4I1 MIPEPP3 CALR3 NEDD1 CHN2 TIAM2
POM121 RN7SKP126 SLC25A16 MAGED1 EAF1 CIMAP3 ZZEF1 ZFYVE28 KIAA1549 RNF38 DDX54 LINC01038 BRIX1 TSPYL1 ACOX2 ENSG00000214465 RAD51AP2 ENSG00000255339 ARHGAP12 DNAJC3-DT CRIP2 CDK3 ENSG00000272663 THEM6 CLN3
USP3 GAS5 IGLV6-57 NUBP1 CDC7 FGFR4 CBX4 APEH ENSG00000263293 ARID5A SNORD58B AC002470.1 GOLGA8A ENSG00000251396 IRF2BP2 PAQR4 SNHG25 AL596087.3 SLC25A13 PIGP TMEM185B CDKN2C AL645939.4 WDR54 LOC101927269
CFAP44-AS1 CYP11B1 PSMC3IP ZNF267 YPEL2 AC106873.1 LRRC59 AC044849.1 PDRG1 DDR2 TIAL1 VPS39 P3H3 AC009965.1 ST7L PTBP3 CARM1 ENSG00000263627 DACT3 CDS2 TMEM134 MAP4K5 IFT38 ENSG00000279048 MBD4
SACK1B HS6ST1 HOXC13 LOC400622 CIBAR1 LINC01361 NDFIP2-AS1 RPP25L SRCIN1 NUDT15 HEY1 DNAJC27 TMEM69 BCL7C NUP107 KIRREL1 PGM5P3-AS1 BPTF L1TD1 CD47 RGS20 MEG3 SLC35E3 PHAF1 NIF3L1
LINC02593 MRPL16 ENSG00000249819 MAP3K3 CSF2RB TTPAL ENSG00000237092 CACNA2D3-AS1 ADAMTSL1 AGPS-DT ENSG00000254699 DCAF5 Y_RNA CDC123 NEDD4 TSPAN6 RCCD1 DTNB C14orf119 TOMM22 CCAR2 ENSG00000267751 SLC25A29 LDB1 RABIF
H1-9P ENSG00000279708 JUND RMP24 SNX11 ENSG00000256591 ZNF655 ABCB4 MAGOH PPIE AC097532.2 ARRDC4 SNRNP35 ENSG00000225640 AL139161.1 PACC1 S100A11 NRN1L SCRN2 ADGRF4 CAP2 SATB2-AS1 TMEM63C PRKRA PRMT7
ELF3 PLS1 MNX1 AC025580.3 ENSG00000214900 KIF27 NOL12 ENSG00000223528 USP17L24 IFT46 ALG5 CPEB2 TTK GAD2 ARHGAP44 UNC5B RNU6-67P VPS36 ANKRD62 AC092468.1 CRISPLD2 FZD4 GOLGA8B AC078850.2 GLRB
RIC8B SLC71A2 ZNF449 PDZD4 PTRH1 NXT1 CYP4F12 AL160408.2 HIF3A ADAT1 RAB38 MACIR ENSG00000273217 ANKRD36 CT55 VIP EMG1-1 ENSG00000248458 KCNB1 PTPRE ANGEL1 CEP295 RWDD3-DT DOLK ELOA
EVC2 SPICP5 VAMP7 FKBP14 TRAV22 VCAN KCNJ2-AS1 EBPL SRRM2-AS1 ENSG00000267852 ASB5 E2F8 CRIPT ACYP1 ZNF143-AS1 LGR5 NUSAP1 SPECC1P2 SNRNP40 DNAH7 TP53BP1 RPS18 STK11IP ENSG00000256206 FANCA
FAM24B RPS16 SLC17A9 TMEM169 AP000426.1 TLN1 BBS7-DT TLE1 AL049780.2 MORC4 AL731563.2 CCL15 GDF15 NDOR1 ENSG00000276965 ENSG00000248578 GTF3AP2 H2AZ2 CLPB AL160291.1 ZAR1L POLG2 MIR638 ENSG00000279259 GANAB
NFATC2 ATG2B DENND3-AS1 LITAF SBSPON SYCE3 CHST11 CCDC195 FPGT MTBP PKDCC MNMIP1 ST3GAL3 ARHGAP5 C12orf60 LSM10 PHF1 CEP83-DT PFDN1 ZNF839 NOXA1 DNAJC8 RN7SL517P ZFP41 HEATR5A-DT
C2orf42 PSMG3-AS1 MAB21L4 RIPK2 CCDC190 PEX5 FAN1 AC006299.1 RBMXL1 RGS16 ASPHD2 LINC00358 AJ009632.1 PASK MAP2 RUSC2 ENSG00000259066 ENSG00000253133 ENSG00000224032 TWSG1 ENSG00000183308 ENSG00000176222 ZFAND5 ENSG00000272407 PMM1
